Organism: Homo sapiens
Source: MSigDB C2, Enrichment Map gene sets

Genes (10):
ALPL COL4A1 COL4A2 COL4A3 COL4A4 COL4A5 COL4A6 ENPP1 IBSP SPP1

Pathway: BIOCARTA_NPP1_PATHWAY
